Factor: ERG (ETS transcription factor ERG)
Organism: Homo sapiens
Source: GTRD 20.06 (part 7 of 12)
Method: at least one ChIP-seq meta-cluster of the factor in the promoter, -1000 to +100 bp from the transcription start site

Bound genes, continued:
ENSG00000277496 ENSG00000277502 ENSG00000277511 ENSG00000277524 ENSG00000277527 ENSG00000277541 ENSG00000277542 ENSG00000277544 ENSG00000277553 ENSG00000277568 ENSG00000277572 ENSG00000277577 ENSG00000277583 ENSG00000277598 ENSG00000277599 ENSG00000277602 ENSG00000277611 ENSG00000277653 ENSG00000277694 ENSG00000277718 ENSG00000277746 ENSG00000277755 ENSG00000277757 ENSG00000277764 ENSG00000277766
ENSG00000277782 ENSG00000277809 ENSG00000277830 ENSG00000277859 ENSG00000277867 ENSG00000277878 ENSG00000277922 ENSG00000277941 ENSG00000277957 ENSG00000277966 ENSG00000277967 ENSG00000277968 ENSG00000277971 ENSG00000277973 ENSG00000277981 ENSG00000277994 ENSG00000278013 ENSG00000278020 ENSG00000278040 ENSG00000278041 ENSG00000278045 ENSG00000278050 ENSG00000278077 ENSG00000278113 ENSG00000278144
ENSG00000278181 ENSG00000278200 ENSG00000278217 ENSG00000278218 ENSG00000278324 ENSG00000278330 ENSG00000278333 ENSG00000278334 ENSG00000278337 ENSG00000278388 ENSG00000278400 ENSG00000278404 ENSG00000278408 ENSG00000278424 ENSG00000278451 ENSG00000278454 ENSG00000278478 ENSG00000278480 ENSG00000278487 ENSG00000278498 ENSG00000278499 ENSG00000278531 ENSG00000278572 ENSG00000278582 ENSG00000278621
ENSG00000278643 ENSG00000278655 ENSG00000278665 ENSG00000278667 ENSG00000278678 ENSG00000278708 ENSG00000278736 ENSG00000278752 ENSG00000278754 ENSG00000278773 ENSG00000278778 ENSG00000278797 ENSG00000278822 ENSG00000278860 ENSG00000278862 ENSG00000278863 ENSG00000278864 ENSG00000278872 ENSG00000278876 ENSG00000278880 ENSG00000278887 ENSG00000278893 ENSG00000278896 ENSG00000278901 ENSG00000278909
ENSG00000278911 ENSG00000278913 ENSG00000278914 ENSG00000278915 ENSG00000278917 ENSG00000278922 ENSG00000278928 ENSG00000278934 ENSG00000278938 ENSG00000278942 ENSG00000278951 ENSG00000278952 ENSG00000278953 ENSG00000278957 ENSG00000278959 ENSG00000278962 ENSG00000278963 ENSG00000278965 ENSG00000278966 ENSG00000278969 ENSG00000278973 ENSG00000278982 ENSG00000278983 ENSG00000278987 ENSG00000278991
ENSG00000278992 ENSG00000278993 ENSG00000278994 ENSG00000278997 ENSG00000278999 ENSG00000279001 ENSG00000279005 ENSG00000279007 ENSG00000279009 ENSG00000279010 ENSG00000279014 ENSG00000279015 ENSG00000279019 ENSG00000279021 ENSG00000279022 ENSG00000279023 ENSG00000279029 ENSG00000279035 ENSG00000279040 ENSG00000279044 ENSG00000279046 ENSG00000279048 ENSG00000279058 ENSG00000279063 ENSG00000279065
ENSG00000279066 ENSG00000279067 ENSG00000279069 ENSG00000279073 ENSG00000279074 ENSG00000279075 ENSG00000279076 ENSG00000279077 ENSG00000279086 ENSG00000279093 ENSG00000279097 ENSG00000279106 ENSG00000279107 ENSG00000279113 ENSG00000279114 ENSG00000279117 ENSG00000279119 ENSG00000279122 ENSG00000279123 ENSG00000279126 ENSG00000279128 ENSG00000279129 ENSG00000279133 ENSG00000279136 ENSG00000279138
ENSG00000279139 ENSG00000279140 ENSG00000279142 ENSG00000279143 ENSG00000279148 ENSG00000279152 ENSG00000279154 ENSG00000279155 ENSG00000279157 ENSG00000279160 ENSG00000279161 ENSG00000279162 ENSG00000279164 ENSG00000279166 ENSG00000279172 ENSG00000279174 ENSG00000279183 ENSG00000279187 ENSG00000279190 ENSG00000279196 ENSG00000279198 ENSG00000279204 ENSG00000279212 ENSG00000279220 ENSG00000279221
ENSG00000279222 ENSG00000279227 ENSG00000279229 ENSG00000279231 ENSG00000279233 ENSG00000279237 ENSG00000279238 ENSG00000279243 ENSG00000279244 ENSG00000279254 ENSG00000279255 ENSG00000279257 ENSG00000279259 ENSG00000279262 ENSG00000279264 ENSG00000279269 ENSG00000279273 ENSG00000279275 ENSG00000279277 ENSG00000279283 ENSG00000279286 ENSG00000279295 ENSG00000279296 ENSG00000279302 ENSG00000279305
ENSG00000279306 ENSG00000279320 ENSG00000279322 ENSG00000279326 ENSG00000279329 ENSG00000279334 ENSG00000279339 ENSG00000279340 ENSG00000279343 ENSG00000279344 ENSG00000279346 ENSG00000279348 ENSG00000279353 ENSG00000279354 ENSG00000279356 ENSG00000279361 ENSG00000279363 ENSG00000279369 ENSG00000279372 ENSG00000279378 ENSG00000279382 ENSG00000279384 ENSG00000279392 ENSG00000279393 ENSG00000279396
ENSG00000279397 ENSG00000279401 ENSG00000279407 ENSG00000279410 ENSG00000279412 ENSG00000279413 ENSG00000279416 ENSG00000279420 ENSG00000279422 ENSG00000279427 ENSG00000279430 ENSG00000279431 ENSG00000279433 ENSG00000279441 ENSG00000279443 ENSG00000279444 ENSG00000279446 ENSG00000279447 ENSG00000279450 ENSG00000279454 ENSG00000279455 ENSG00000279459 ENSG00000279460 ENSG00000279462 ENSG00000279472
ENSG00000279476 ENSG00000279478 ENSG00000279480 ENSG00000279487 ENSG00000279489 ENSG00000279491 ENSG00000279495 ENSG00000279504 ENSG00000279509 ENSG00000279515 ENSG00000279518 ENSG00000279520 ENSG00000279522 ENSG00000279524 ENSG00000279525 ENSG00000279526 ENSG00000279527 ENSG00000279539 ENSG00000279543 ENSG00000279546 ENSG00000279551 ENSG00000279569 ENSG00000279572 ENSG00000279576 ENSG00000279579
ENSG00000279581 ENSG00000279583 ENSG00000279584 ENSG00000279588 ENSG00000279590 ENSG00000279591 ENSG00000279592 ENSG00000279593 ENSG00000279599 ENSG00000279601 ENSG00000279602 ENSG00000279605 ENSG00000279609 ENSG00000279610 ENSG00000279611 ENSG00000279613 ENSG00000279617 ENSG00000279619 ENSG00000279625 ENSG00000279628 ENSG00000279629 ENSG00000279631 ENSG00000279637 ENSG00000279641 ENSG00000279650
ENSG00000279655 ENSG00000279656 ENSG00000279672 ENSG00000279673 ENSG00000279676 ENSG00000279686 ENSG00000279689 ENSG00000279690 ENSG00000279691 ENSG00000279692 ENSG00000279693 ENSG00000279694 ENSG00000279696 ENSG00000279699 ENSG00000279700 ENSG00000279703 ENSG00000279704 ENSG00000279708 ENSG00000279711 ENSG00000279713 ENSG00000279716 ENSG00000279719 ENSG00000279724 ENSG00000279725 ENSG00000279730
ENSG00000279735 ENSG00000279742 ENSG00000279744 ENSG00000279747 ENSG00000279748 ENSG00000279753 ENSG00000279755 ENSG00000279757 ENSG00000279767 ENSG00000279768 ENSG00000279781 ENSG00000279785 ENSG00000279789 ENSG00000279791 ENSG00000279794 ENSG00000279796 ENSG00000279799 ENSG00000279803 ENSG00000279811 ENSG00000279813 ENSG00000279821 ENSG00000279822 ENSG00000279827 ENSG00000279833 ENSG00000279834
ENSG00000279840 ENSG00000279842 ENSG00000279845 ENSG00000279858 ENSG00000279859 ENSG00000279861 ENSG00000279863 ENSG00000279865 ENSG00000279877 ENSG00000279878 ENSG00000279879 ENSG00000279884 ENSG00000279885 ENSG00000279886 ENSG00000279892 ENSG00000279901 ENSG00000279904 ENSG00000279905 ENSG00000279908 ENSG00000279913 ENSG00000279925 ENSG00000279929 ENSG00000279930 ENSG00000279931 ENSG00000279935
ENSG00000279936 ENSG00000279939 ENSG00000279940 ENSG00000279946 ENSG00000279956 ENSG00000279957 ENSG00000279958 ENSG00000279964 ENSG00000279970 ENSG00000279971 ENSG00000279976 ENSG00000279977 ENSG00000279979 ENSG00000279981 ENSG00000279982 ENSG00000279983 ENSG00000279986 ENSG00000279988 ENSG00000279992 ENSG00000279993 ENSG00000280003 ENSG00000280017 ENSG00000280022 ENSG00000280032 ENSG00000280033
ENSG00000280035 ENSG00000280040 ENSG00000280044 ENSG00000280046 ENSG00000280053 ENSG00000280062 ENSG00000280082 ENSG00000280083 ENSG00000280085 ENSG00000280087 ENSG00000280089 ENSG00000280116 ENSG00000280121 ENSG00000280122 ENSG00000280129 ENSG00000280131 ENSG00000280132 ENSG00000280134 ENSG00000280135 ENSG00000280136 ENSG00000280137 ENSG00000280138 ENSG00000280139 ENSG00000280140 ENSG00000280143
ENSG00000280149 ENSG00000280150 ENSG00000280151 ENSG00000280152 ENSG00000280153 ENSG00000280154 ENSG00000280155 ENSG00000280156 ENSG00000280158 ENSG00000280161 ENSG00000280163 ENSG00000280167 ENSG00000280168 ENSG00000280173 ENSG00000280177 ENSG00000280178 ENSG00000280186 ENSG00000280187 ENSG00000280194 ENSG00000280196 ENSG00000280202 ENSG00000280205 ENSG00000280211 ENSG00000280212 ENSG00000280215
ENSG00000280216 ENSG00000280221 ENSG00000280222 ENSG00000280225 ENSG00000280229 ENSG00000280231 ENSG00000280232 ENSG00000280233 ENSG00000280239 ENSG00000280240 ENSG00000280242 ENSG00000280245 ENSG00000280247 ENSG00000280248 ENSG00000280254 ENSG00000280255 ENSG00000280257 ENSG00000280260 ENSG00000280262 ENSG00000280265 ENSG00000280266 ENSG00000280277 ENSG00000280285 ENSG00000280287 ENSG00000280295
ENSG00000280302 ENSG00000280303 ENSG00000280304 ENSG00000280310 ENSG00000280311 ENSG00000280318 ENSG00000280325 ENSG00000280326 ENSG00000280331 ENSG00000280332 ENSG00000280333 ENSG00000280338 ENSG00000280340 ENSG00000280347 ENSG00000280348 ENSG00000280349 ENSG00000280354 ENSG00000280355 ENSG00000280359 ENSG00000280362 ENSG00000280363 ENSG00000280364 ENSG00000280365 ENSG00000280367 ENSG00000280369
ENSG00000280379 ENSG00000280381 ENSG00000280394 ENSG00000280400 ENSG00000280405 ENSG00000280406 ENSG00000280407 ENSG00000280412 ENSG00000280414 ENSG00000280417 ENSG00000280419 ENSG00000280422 ENSG00000280423 ENSG00000280426 ENSG00000280429 ENSG00000280440 ENSG00000280444 ENSG00000280446 ENSG00000280449 ENSG00000280453 ENSG00000280485 ENSG00000280530 ENSG00000280537 ENSG00000280571 ENSG00000280603
ENSG00000280607 ENSG00000280649 ENSG00000280671 ENSG00000280675 ENSG00000280683 ENSG00000280717 ENSG00000280734 ENSG00000280778 ENSG00000280850 ENSG00000280852 ENSG00000280890 ENSG00000280893 ENSG00000280904 ENSG00000280916 ENSG00000280959 ENSG00000280968 ENSG00000280987 ENSG00000280991 ENSG00000281010 ENSG00000281039 ENSG00000281071 ENSG00000281126 ENSG00000281162 ENSG00000281273 ENSG00000281311
ENSG00000281348 ENSG00000281359 ENSG00000281420 ENSG00000281490 ENSG00000281501 ENSG00000281523 ENSG00000281548 ENSG00000281566 ENSG00000281571 ENSG00000281584 ENSG00000281613 ENSG00000281620 ENSG00000281635 ENSG00000281641 ENSG00000281656 ENSG00000281676 ENSG00000281741 ENSG00000281760 ENSG00000281769 ENSG00000281781 ENSG00000281855 ENSG00000281873 ENSG00000281880 ENSG00000281937 ENSG00000282024
ENSG00000282097 ENSG00000282111 ENSG00000282199 ENSG00000282206 ENSG00000282278 ENSG00000282381 ENSG00000282413 ENSG00000282501 ENSG00000282502 ENSG00000282527 ENSG00000282682 ENSG00000282718 ENSG00000282728 ENSG00000282742 ENSG00000282804 ENSG00000282827 ENSG00000282836 ENSG00000282840 ENSG00000282852 ENSG00000282870 ENSG00000282897 ENSG00000282907 ENSG00000282912 ENSG00000282922 ENSG00000282933
ENSG00000282940 ENSG00000282943 ENSG00000282968 ENSG00000282975 ENSG00000282978 ENSG00000282988 ENSG00000282989 ENSG00000282993 ENSG00000282995 ENSG00000282996 ENSG00000283005 ENSG00000283010 ENSG00000283023 ENSG00000283040 ENSG00000283064 ENSG00000283065 ENSG00000283084 ENSG00000283108 ENSG00000283117 ENSG00000283123 ENSG00000283138 ENSG00000283141 ENSG00000283142 ENSG00000283143 ENSG00000283149
ENSG00000283151 ENSG00000283155 ENSG00000283156 ENSG00000283162 ENSG00000283176 ENSG00000283179 ENSG00000283182 ENSG00000283187 ENSG00000283189 ENSG00000283196 ENSG00000283197 ENSG00000283201 ENSG00000283202 ENSG00000283208 ENSG00000283224 ENSG00000283228 ENSG00000283233 ENSG00000283234 ENSG00000283251 ENSG00000283253 ENSG00000283263 ENSG00000283265 ENSG00000283269 ENSG00000283270 ENSG00000283277
ENSG00000283294 ENSG00000283299 ENSG00000283310 ENSG00000283321 ENSG00000283332 ENSG00000283352 ENSG00000283355 ENSG00000283366 ENSG00000283368 ENSG00000283396 ENSG00000283402 ENSG00000283403 ENSG00000283408 ENSG00000283411 ENSG00000283430 ENSG00000283440 ENSG00000283445 ENSG00000283446 ENSG00000283467 ENSG00000283472 ENSG00000283479 ENSG00000283485 ENSG00000283494 ENSG00000283511 ENSG00000283515
ENSG00000283528 ENSG00000283529 ENSG00000283549 ENSG00000283554 ENSG00000283563 ENSG00000283577 ENSG00000283580 ENSG00000283590 ENSG00000283602 ENSG00000283618 ENSG00000283619 ENSG00000283620 ENSG00000283623 ENSG00000283625 ENSG00000283627 ENSG00000283635 ENSG00000283652 ENSG00000283663 ENSG00000283669 ENSG00000283686 ENTHD1 ENTPD1 ENTPD1-AS1 ENTPD2 ENTPD3
ENTPD3-AS1 ENTPD4 ENTPD5 ENTPD6 ENTPD7 ENTPD8 ENTR1 ENTREP1 ENTREP2 ENTREP3 ENY2 EOGT EOLA1 EOLA1-DT EOLA2 EOLA2-DT EOMES EP300 EP300-AS1 EP400 EP400P1 EPAS1 EPB41 EPB41L1 EPB41L2
EPB41L3 EPB41L4A EPB41L4A-AS3 EPB41L4A-DT EPB41L4B EPB41L5 EPB42 EPC1 EPC1-AS1 EPC2 EPCAM EPCIP EPCIP-AS1 EPDR1 EPG5 EPGN EPHA1 EPHA1-AS1 EPHA10 EPHA2 EPHA3 EPHA4 EPHA5 EPHA5-AS1 EPHA6
EPHA7 EPHA8 EPHB1 EPHB2 EPHB3 EPHB4 EPHB6 EPHX1 EPHX2 EPHX3 EPHX4 EPIC1 EPIST EPM2A EPM2A-DT EPM2AIP1 EPN1 EPN2 EPN2-AS1 EPN3 EPO EPOR EPPIN EPPK1 EPRS1
EPS15 EPS15-AS1 EPS15L1 EPS8 EPS8L1 EPS8L2 EPS8L3 EPSTI1 ERAL1 ERAP1 ERAP2 ERAS ERBB2 ERBB3 ERBB4 ERBIN ERC1 ERC2 ERCC1 ERCC2 ERCC3 ERCC4 ERCC5 ERCC6 ERCC6L
ERCC6L2 ERCC6L2-AS1 ERCC8 EREG ERF ERFE ERG ERG28 ERGIC1 ERGIC2 ERGIC3 ERH ERI1 ERI2 ERI3 ERI3-IT1 ERICH1 ERICH3 ERICH5 ERICH6 ERICH6-AS1 ERICH6B ERLEC1 ERLIN1 ERLIN2
ERLN ERMAP ERMARD ERMN ERMP1 ERN1 ERN2 ERO1A ERO1B ERP27 ERP29 ERP44 ERRFI1 ERV3-1 ERVE-5 ERVFRD-1 ERVH48-1 ERVK3-1 ERVMER34-1 ERVV-2 ESAM ESAM-AS1 ESCO1 ESCO2 ESD
ESF1 ESM1 ESPL1 ESPN ESPNL ESR1 ESR2 ESRP1 ESRP2 ESRRA ESRRB ESRRG ESS2 ESYT1 ESYT2 ESYT3 ETAA1 ETF1 ETFA ETFB ETFBKMT ETFDH ETFRF1 ETFRF1P1 ETHE1
ETNK1 ETNK1-DT ETNK2 ETNPPL ETS1 ETS2 ETV1 ETV2 ETV3 ETV3L ETV4 ETV5 ETV6 ETV7 EVA1A EVA1B EVA1C EVC EVC2 EVI2A EVI2B EVI5 EVI5L EVL EVPL
EVPLL EVX1 EVX1-AS EVX2 EWSAT1 EWSR1 EWSR1P1 EWSR1P2 EXD1 EXD2 EXD3 EXO1 EXO5 EXOC1 EXOC1L EXOC2 EXOC3 EXOC3L1 EXOC3L2 EXOC3L4 EXOC4 EXOC5 EXOC5P1 EXOC6 EXOC6B
EXOC7 EXOC8 EXOG EXOSC1 EXOSC10 EXOSC2 EXOSC3 EXOSC4 EXOSC5 EXOSC6 EXOSC7 EXOSC8 EXOSC8P1 EXOSC9 EXPH5 EXT1 EXT2 EXTL1 EXTL2 EXTL3 EXTL3-AS1 EYA1 EYA2 EYA2-AS1 EYA3
EYA4 EYS EZH1 EZH2 EZHIP EZR EZR-AS1 F10 F10-AS1 F11 F11-AS1 F11R F12 F13A1 F2 F2R F2RL1 F2RL2 F2RL3 F3 F5 F7 F8 FA2H FAABTP
FAAH FAAP100 FAAP20 FAAP24 FABP3 FABP4 FABP5 FABP5P3 FABP5P5 FABP6 FADD FADS1 FADS2 FADS3 FADS6 FAF1 FAF2 FAH FAHD1 FAHD2A FAHD2B FAIM FAIM2 FALEC FAM107A
FAM107B FAM110A FAM110B FAM110C FAM110D FAM111A FAM111A-DT FAM111B FAM114A1 FAM114A2 FAM117A FAM117B FAM120A FAM120AOS FAM120B FAM120C FAM124A FAM124B FAM131A FAM131B FAM131B-AS2 FAM131C FAM131C2P FAM133A FAM133B
FAM133EP FAM133FP FAM133GP FAM135A FAM135A-AS1 FAM135B FAM13A FAM13B FAM13C FAM149A FAM149B1 FAM149DP FAM151A FAM151B FAM151B-DT FAM153CP FAM156A FAM157A FAM157D FAM161A FAM161B FAM162A FAM162B FAM163A FAM163B
FAM167A FAM167A-AS1 FAM167B FAM168A FAM168B FAM169A FAM169BP FAM170B FAM171A1 FAM171A2 FAM171B FAM174A FAM174A-DT FAM174B FAM174C FAM178B FAM180A FAM180B FAM181A FAM181A-AS1 FAM181B FAM184A FAM184B FAM185A FAM186A
FAM186B FAM187A FAM187B FAM193A FAM193B FAM194C FAM199X FAM204A FAM20A FAM20B FAM20C FAM216A FAM217A FAM217B FAM218A FAM219A FAM219B FAM21EP FAM220A FAM221A FAM221B FAM222A FAM222A-AS1 FAM222B FAM225A
FAM225B FAM227A FAM227B FAM228A FAM228B FAM229A FAM229B FAM230C FAM234A FAM234B FAM237A FAM237B FAM238A FAM240A FAM240B FAM240C FAM241A FAM241B FAM242A FAM24B FAM25A FAM25BP FAM25EP FAM27B FAM30A
FAM32A FAM3A FAM3B FAM3C FAM3D FAM3D-AS1 FAM41C FAM43A FAM43B FAM47A FAM47E FAM47E-STBD1 FAM50A FAM50B FAM53A FAM53B FAM53B-AS1 FAM66B FAM66C FAM76A FAM76AP1 FAM76B FAM78A FAM78B FAM81A
FAM81B FAM86B1 FAM86B2 FAM86B2-DT FAM86B3P FAM86C1P FAM86C2P FAM86DP FAM86EP FAM86FP FAM86GP FAM86HP FAM86JP FAM86KP FAM86LP FAM86MP FAM87A FAM87B FAM89A FAM89B FAM8A1 FAM90A1 FAM91A1 FAM99B FAM9A
FAM9B FAM9C FAN1 FANCA FANCB FANCD2 FANCD2OS FANCE FANCG FANCI FANCL FANCM FANK1 FANK1-AS1 FAR1 FAR2 FAR2-AS1 FAR2P2 FAR2P3 FARP1 FARP2 FARS2 FARS2-AS1 FARS2-AS2 FARSA
FARSA-AS1 FARSB FAS FASLG FASN FASTK FASTKD1 FASTKD2 FASTKD3 FASTKD4 FASTKD5 FAT1 FAT2 FAT3 FAT4 FAU FAUP3 FAUP4 FAXC FAXDC2 FBF1 FBH1 FBL FBLIM1 FBLL1
FBLN1 FBLN2 FBLN5 FBLN7 FBN1 FBN1-DT FBN2 FBN3 FBP1 FBRS FBRSL1 FBXL12 FBXL13 FBXL14 FBXL15 FBXL16 FBXL17 FBXL18 FBXL19 FBXL19-AS1 FBXL2 FBXL20 FBXL22 FBXL3 FBXL4
FBXL5 FBXL6 FBXL7 FBXL8 FBXL9P FBXO10 FBXO11 FBXO15 FBXO16 FBXO17 FBXO2 FBXO21 FBXO22 FBXO24 FBXO25 FBXO27 FBXO28 FBXO3 FBXO30 FBXO31 FBXO32 FBXO33 FBXO34 FBXO34-AS1 FBXO36
FBXO38 FBXO39 FBXO4 FBXO41 FBXO42 FBXO43 FBXO44 FBXO45 FBXO46 FBXO47 FBXO48 FBXO5 FBXO6 FBXO7 FBXO8 FBXO9 FBXW10B FBXW11 FBXW12 FBXW2 FBXW4 FBXW4P1 FBXW5 FBXW7 FBXW8
FBXW9 FCAMR FCAR FCER1A FCER1G FCER2 FCF1 FCF1P3 FCGR1A FCGR1BP FCGR1CP FCGR2A FCGR3A FCGR3B FCGRT FCHO1 FCHO2 FCHSD1 FCHSD2 FCMR FCN1 FCN2 FCN3 FCRL1 FCRL3
FCRL4 FCRL5 FCRL6 FCRLA FCRLB FCSK FDFT1 FDPS FDPSP3 FDPSP6 FDX1 FDX2 FDXACB1 FDXR FECH FEM1A FEM1AP2 FEM1AP3 FEM1B FEM1C FEN1 FENDRR FER FER1L4 FER1L5
FER1L6-AS1 FER1L6-AS2 FERMT1 FERMT2 FERMT3 FERRY3 FES FETUB FEV FEZ2 FEZF1 FEZF1-AS1 FEZF2 FFAR1 FFAR2 FFAR3 FFAR4 FGB FGD1 FGD2 FGD3 FGD4 FGD5 FGD5-AS1 FGD5P1
FGD6 FGF1 FGF10 FGF11 FGF12 FGF12-AS2 FGF12-AS3 FGF13 FGF13-AS1 FGF14 FGF14-AS2 FGF14-IT1 FGF16 FGF17 FGF18 FGF19 FGF2 FGF20 FGF22 FGF23 FGF3 FGF4 FGF5 FGF6 FGF7
FGF8 FGF9 FGFBP2 FGFBP3-AS1 FGFR1 FGFR1OP2 FGFR2 FGFR3 FGFR3P4 FGFR3P6 FGFR4 FGFRL1 FGGY FGL1 FGL2 FGR FH FHAD1 FHAD1-AS1 FHDC1 FHIP1A FHIP1A-DT FHIP1B FHIP2A FHIP2B
FHIT FHL1 FHL1P1 FHL2 FHL3 FHOD1 FHOD3 FIBCD1 FIBIN FIBP FICD FIG4 FIGLA FIGN FIGNL1 FIGNL2 FIGNL2-DT FILIP1 FILIP1L FIP1L1 FIRRE FIRRM FIS1 FITM1 FITM2
FIZ1 FJX1 FKBP10 FKBP11 FKBP14 FKBP15 FKBP1A FKBP1B FKBP1C FKBP2 FKBP3 FKBP4 FKBP4P6 FKBP5 FKBP6 FKBP7 FKBP8 FKBP9 FKBP9P1 FKBPL FKRP FKTN FKTN-AS1 FLAD1 FLCN
FLG FLG-AS1 FLI1 FLII FLJ12825 FLJ13224 FLJ16779 FLJ20712 FLJ30679 FLJ33534 FLJ36000 FLJ38576 FLJ42393 FLJ46284 FLNA FLNB FLNB-AS1 FLNC FLNC-AS1 FLOT1 FLOT2 FLRT2 FLRT2-AS1 FLRT3 FLT1
FLT1P1 FLT3 FLT3LG FLT4 FLVCR1 FLVCR1-DT FLVCR2 FLYWCH1 FLYWCH1-AS1 FLYWCH1P1 FLYWCH2 FMC1 FMC1-LUC7L2 FMN1 FMN2 FMNL1 FMNL1-AS1 FMNL2 FMNL3 FMO1 FMO4 FMO5 FMO6P FMOD FMR1
FMR1-AS1 FN1 FN3K FN3KRP FNBP1 FNBP1L FNBP4 FNDC1 FNDC1-AS1 FNDC1-IT1 FNDC10 FNDC11 FNDC3A FNDC3B FNDC4 FNDC5 FNDC7 FNIP1 FNIP2 FNTA FNTB FO393415.3 FO704657.1 FOCAD FOCAD-AS1
FOLH1 FOLR1 FOLR2 FOS FOSB FOSL1 FOSL2 FOSL2-AS1 FOXA1 FOXA2 FOXA3 FOXB1 FOXB2 FOXC1 FOXC2 FOXD1 FOXD3 FOXD3-AS1 FOXE1 FOXF1 FOXF2 FOXF2-DT FOXG1 FOXH1 FOXI1
FOXI2 FOXI3 FOXJ1 FOXJ2 FOXJ3 FOXK1 FOXK2 FOXL1 FOXL2 FOXL2NB FOXM1 FOXN1 FOXN2 FOXN3 FOXN3-AS1 FOXN3-AS2 FOXN3P1 FOXN4 FOXO1 FOXO1B FOXO3 FOXO3B FOXO4 FOXO6-AS1 FOXP1
FOXP2 FOXP3 FOXP4 FOXP4-AS1 FOXQ1 FOXR1 FOXRED1 FOXRED2 FOXS1 FP325332.1 FP565171.1 FP565260.5 FPGS FPGT FPGT-TNNI3K FPR1 FPR2 FPR3 FRA10AC1 FRAS1 FRAT1 FRAT2 FREM1 FREM2 FREM3
FREY1 FRG1 FRG1-DT FRG1BP FRG1CP FRG1FP FRG1HP FRG1JP FRK FRMD1 FRMD3 FRMD3-AS1 FRMD4A FRMD4B FRMD5 FRMD6 FRMD6-AS1 FRMD8 FRMPD1 FRMPD2 FRMPD4 FRRS1 FRRS1L FRS2 FRS3
FRY FRYL FRZB FSAF1 FSBP FSCN1 FSCN2 FSCN3 FSD1 FSD1L FSD2 FSHB FSIP1 FSIP2 FST FSTL1 FSTL3 FSTL4 FSTL5 FTCD FTCD-AS1 FTCDNL1 FTH1 FTH1P10 FTH1P2
FTH1P22 FTH1P29 FTH1P6 FTHL17 FTHL18P FTL FTLP10 FTLP18 FTMT FTO FTSJ1 FTSJ3 FTX FUBP1 FUBP3 FUCA1 FUCA2 FUNDC1 FUNDC2 FUOM FURIN FUS FUT1 FUT2 FUT3
FUT4 FUT5 FUT6 FUT7 FUT8 FUT9 FUZ FXN FXNP2 FXR1 FXR2 FXYD1 FXYD2 FXYD3 FXYD4 FXYD5 FXYD6 FXYD6-AS1 FXYD6-FXYD2 FXYD7 FYB1 FYB2 FYCO1 FYN FYRD1
FYTTD1 FZD1 FZD10 FZD10-AS1 FZD2 FZD3 FZD4 FZD4-DT FZD5 FZD6 FZD7 FZD8 FZD9 FZR1 G0S2 G2E3 G2E3-AS1 G3BP1 G3BP2 G6PC2 G6PC3 G6PD GAA GAB1 GAB2
GAB3 GAB4 GABARAP GABARAPL1 GABARAPL2 GABARAPL3 GABBR1 GABBR2 GABPA GABPB1 GABPB2 GABRA1 GABRA2 GABRA4 GABRA5 GABRA6 GABRB1 GABRB2 GABRB3 GABRD GABRE GABRG3 GABRP GABRQ GABRR1
GABRR2 GACAT3 GAD1 GAD2 GADD45A GADD45B GADD45G GADD45GIP1 GADL1 GAGE10 GAK GAL GAL3ST1 GAL3ST2 GAL3ST3 GAL3ST4 GALC GALE GALK1 GALK2 GALM GALNS GALNT1 GALNT10 GALNT11
GALNT12 GALNT13 GALNT14 GALNT15 GALNT16 GALNT17 GALNT18 GALNT18-AS1 GALNT2 GALNT3 GALNT4 GALNT5 GALNT6 GALNT7 GALNT7-DT GALNT8 GALNT9 GALNTL5 GALNTL6 GALP GALR1 GALR2 GALR3 GALT GAMT
GAN GANAB GANC GAP43 GAPDH GAPDHP16 GAPDHP50 GAPDHP51 GAPDHS GAPLINC GAPT GAPVD1 GAR1 GAR1-DT GAREM1 GAREM2 GARIN1A GARIN1B GARIN2 GARIN5A GARIN5B GARIN6 GARNL3 GARRE1 GARS1
GART GAS1 GAS1RR GAS2 GAS2L1 GAS2L1P2 GAS2L2 GAS2L3 GAS5 GAS6 GAS6-DT GAS7 GAS8-AS1 GASK1A GASK1B GASK1B-AS1 GATA1 GATA2 GATA3 GATA3-AS1 GATA4 GATA5 GATA6 GATA6-AS1 GATAD1
GATAD2A GATAD2B GATB GATC GATD1 GATD1-DT GATM GAU1 GBA1 GBA1LP GBA2 GBA3 GBE1 GBF1 GBGT1 GBP1 GBP1P1 GBP2 GBP3 GBP4 GBP5 GBX1 GBX2 GBX2-AS1 GC
GCA GCAT GCATP1 GCAWKR GCC1 GCC2 GCC2-AS1 GCDH GCFC2 GCGR GCH1 GCHFR GCK GCKR GCLC GCLM GCM1 GCM2 GCN1 GCNA GCNT1 GCNT2 GCNT2P1 GCNT3 GCOM1
GCSAM GCSAML GCSH GCSHP2 GCSHP5 GCSIR GDA GDAP1 GDAP1L1 GDAP2 GDE1 GDF1 GDF10 GDF11 GDF15 GDF2 GDF3 GDF5 GDF6 GDF7 GDF9 GDI1 GDI2 GDNF GDPD1
GDPD2 GDPD3 GDPD4 GDPD5 GDPGP1 GEM GEMIN2 GEMIN4 GEMIN5 GEMIN6 GEMIN7 GEMIN8 GEN1 GET1 GET3 GET4 GFAP GFER GFI1 GFI1B GFM1 GFM2 GFOD1 GFOD2 GFOD3P
GFPT1 GFPT2 GFRA1 GFRA2 GFRA3 GFUS GFY GGA1 GGA2 GGA3 GGACT GGCT GGCTP1 GGCX GGH GGN GGNBP2 GGPS1 GGT1 GGT5 GGT6 GGT7 GGTA1 GGTLC1 GH1
GHDC GHET1 GHR GHRH GHRHR GHRL GHRLOS GHSR GID4 GID8 GIGYF1 GIGYF2 GIHCG GIMAP1 GIMAP1-GIMAP5 GIMAP2 GIMAP4 GIMAP5 GIMAP6 GIMAP7 GIMAP8 GIMD1 GIN1 GINM1 GINS1
GINS2 GINS3 GINS4 GIPC1 GIPC2 GIPC3 GIPR GIRGL GIT1 GIT2 GJA3 GJA4 GJA5 GJB1 GJB2 GJB3 GJB4 GJB5 GJB6 GJC1 GJC2 GJC3 GJD2 GJD2-DT GJD3
GJD4-AS1 GK GK2 GK3 GK5 GKAP1 GLA GLB1 GLB1L GLB1L2 GLB1L3 GLCCI1 GLCE GLDC GLDN GLE1 GLG1 GLI1 GLI2 GLI3 GLI4 GLIDR GLIPR1 GLIPR1L1 GLIPR1L2
GLIPR2 GLIS1 GLIS2 GLIS2-AS1 GLIS3 GLIS3-AS1 GLMN GLMP GLO1 GLOD4 GLOD5 GLP1R GLP2R GLRA1 GLRA2 GLRA3 GLRB GLRX GLRX2 GLRX3 GLRX5 GLRX5P3 GLS GLS2 GLT1D1
GLT8D1 GLT8D2 GLTC1 GLTP GLTPD2 GLUD1 GLUD1P2 GLUD1P3 GLUD2 GLUL GLULP1 GLULP6 GLYAT GLYATL1 GLYATL1-AS1 GLYATL2 GLYCTK GLYR1 GM2A GMCL1 GMCL2 GMDS GMDS-DT GMEB1 GMEB2
GMFB GMFG GMIP GML GMNC GMNN GMPPA GMPPB GMPR GMPR2 GMPS GMPSP1 GNA11 GNA12 GNA13 GNA14 GNA14-AS1 GNA15 GNA15-DT GNAI1 GNAI2 GNAI3 GNAL GNAO1 GNAO1-DT
GNAQ GNAS GNAS-AS1 GNAT1 GNAT2 GNAZ GNB1 GNB1-DT GNB1L GNB2 GNB3 GNB4 GNB5 GNE GNG10 GNG11 GNG12 GNG12-AS1 GNG13 GNG2 GNG3 GNG4 GNG5 GNG5B GNG7
GNG8 GNGT2 GNL1 GNL2 GNL3 GNL3L GNL3LP1 GNLY GNMT GNPAT GNPDA1 GNPDA2 GNPNAT1 GNPTAB GNPTG GNRH1 GNRHR2 GNRHR2P1 GNS GOLGA1 GOLGA2 GOLGA2P1 GOLGA2P10 GOLGA2P5 GOLGA2P9
GOLGA3 GOLGA4 GOLGA4-AS1 GOLGA5 GOLGA6A GOLGA7 GOLGA7B GOLGA7B-DT GOLGA8A GOLGA8B GOLGB1 GOLIM4 GOLM1 GOLM2 GOLPH3 GOLPH3L GOLT1A GOLT1B GON4L GON7 GOPC GORAB GORAB-AS1 GORASP1 GORASP2
GOSR1 GOSR2 GOT1 GOT1-DT GOT1L1 GOT2 GOT2P3 GOT2P7 GP1BA GP1BB GP2 GP5 GP6 GP9 GPA33 GPAA1 GPALPP1 GPAM GPANK1 GPAT3 GPAT4 GPATCH11 GPATCH2 GPATCH2L GPATCH3
GPATCH4 GPATCH8 GPBAR1 GPBP1 GPBP1L1 GPC1 GPC1-AS1 GPC2 GPC3 GPC4 GPC5 GPC6 GPCPD1 GPD1 GPD1L GPD2 GPER1 GPHB5 GPHN GPHRA GPHRB GPI GPIHBP1 GPKOW GPLD1
GPM6A GPM6B GPN1 GPN2 GPN3 GPNMB GPR101 GPR107 GPR108 GPR12 GPR132 GPR135 GPR137 GPR137B GPR137C GPR139 GPR141 GPR142 GPR143 GPR146 GPR148 GPR150 GPR151 GPR153 GPR155
GPR156 GPR157 GPR158 GPR158-AS1 GPR15LG GPR160 GPR161 GPR162 GPR166P GPR17 GPR171 GPR173 GPR176 GPR176-DT GPR179 GPR18 GPR180 GPR183 GPR19 GPR199P GPR20 GPR21 GPR26 GPR27 GPR3
GPR34 GPR35 GPR37 GPR37L1 GPR39 GPR4 GPR50 GPR50-AS1 GPR55 GPR6 GPR62 GPR63 GPR65 GPR68 GPR75 GPR75-ASB3 GPR78 GPR82 GPR83 GPR84 GPR85 GPR87 GPR88 GPR89P GPRACR
GPRASP1 GPRASP2 GPRC5A GPRC5B GPRC5C GPRC5D-AS1 GPRC6A GPRIN1 GPRIN2 GPRIN3 GPS1 GPS2 GPS2P1 GPS2P2 GPSM1 GPSM2 GPSM3 GPT GPT2 GPX1 GPX2 GPX3 GPX4 GPX5 GPX6
GPX7 GPX8 GRAMD1A GRAMD1B GRAMD1C GRAMD2A GRAMD2B GRAMD4 GRAMD4P8 GRAP2 GRASLND GRB10 GRB14 GRB2 GRB7 GREB1 GREB1L GREB1L-AS1 GREB1L-DT GREM1 GREM1-AS1 GREM2 GREP1 GRHL1 GRHL2
GRHL2-DT GRHL3 GRHPR GRIA2 GRIA3 GRIA4 GRID1 GRID1-AS1 GRID2 GRID2IP GRIFIN GRIK1 GRIK1-AS3 GRIK2 GRIK3 GRIK4 GRIK5 GRIN1 GRIN2A GRIN2B GRIN2C GRIN2D GRIN3A GRIN3B GRINA
GRIP1 GRIP2 GRIPAP1 GRK1 GRK2 GRK3 GRK3-AS1 GRK4 GRK5 GRK5-AS1 GRK6 GRK7 GRM1 GRM2 GRM3 GRM4 GRM5 GRM5-AS1 GRM5P1 GRM6 GRM7 GRM7-AS3 GRM8 GRN GRP
GRPEL1 GRPEL2 GRPR GRSF1 GRTP1 GRTP1-AS1 GRWD1 GS1-24F4.2 GSAP GSC GSC2 GSDMA GSDMC GSDMD GSDME GSE1 GSE1-AS1 GSEC GSG1 GSG1L GSG1L2 GSK3A GSK3B GSK3B-DT GSKIP
GSN GSN-AS1 GSPT1 GSPT2 GSR GSS GSTA1 GSTA12P GSTA4 GSTCD GSTK1 GSTM1 GSTM2 GSTM3 GSTM4 GSTM5 GSTO1 GSTO2 GSTO3P GSTP1 GSTT4 GSTZ1 GSX1 GSX2 GTF2A1
GTF2A1-AS1 GTF2A1L GTF2A2 GTF2B GTF2E1 GTF2E2 GTF2F1 GTF2F2 GTF2H1 GTF2H2C GTF2H3 GTF2H4 GTF2H5 GTF2I GTF2IP12 GTF2IP4 GTF2IRD1 GTF2IRD1P1 GTF2IRD2 GTF2IRD2B GTF2IRD2P1 GTF3A GTF3AP2 GTF3C1 GTF3C2
GTF3C2-AS2 GTF3C3 GTF3C4 GTF3C5 GTF3C6 GTPBP1 GTPBP2 GTPBP3 GTPBP4 GTPBP6 GTPBP8 GTSE1 GTSE1-DT GTSF1 GTSF1L GUCA2A GUCD1 GUCY1A1 GUCY1A2 GUCY1B1 GUCY1B2 GUCY2D GUF1 GUK1 GULP1
GUSB GUSBP1 GUSBP11 GUSBP12 GUSBP2 GUSBP5 GVINP1 GVINP2 GVQW3 GXYLT1 GXYLT1P5 GXYLT1P6 GXYLT1P7 GXYLT2 GYG1 GYG1P1 GYG2 GYG2P1 GYG2P2 GYPB GYPC GYPE GYS1 GZF1 GZMA
GZMB GZMM H1-0 H1-1 H1-10 H1-2 H1-3 H1-4 H1-5 H1-8 H1-9P H2AC10P H2AC11 H2AC12 H2AC13 H2AC14 H2AC15 H2AC16 H2AC17 H2AC20 H2AC21 H2AC25 H2AC2P H2AC4 H2AC6
H2AC7 H2AC8 H2AC9P H2AJ H2AL3 H2AX H2AZ1 H2AZ2 H2AZ2-DT H2AZP7 H2BC10 H2BC11 H2BC12 H2BC13 H2BC14 H2BC15 H2BC16P H2BC17 H2BC18 H2BC20P H2BC21 H2BC26 H2BC27P H2BC2P H2BC3
H2BC4 H2BC5 H2BC6 H2BC7 H2BC8 H2BC9 H2BW2 H3-3A H3-3B H3-4 H3-5 H3C1 H3C10 H3C11 H3C12 H3C13 H3C6 H3C7 H3C8 H3C9P H3P1 H3P11 H3P13 H3P17 H3P18
H3P19 H3P20 H3P21 H3P25 H3P29 H3P3 H3P32 H3P33 H3P34 H3P36 H3P41 H3P42 H3P43 H3Y1 H3Y2 H4C1 H4C11 H4C12 H4C13 H4C16 H4C2 H4C4 H4C5 H4C6 H4C8
H6PD HAAO HABP2 HABP4 HACD1 HACD2 HACD3 HACD4 HACE1 HACL1 HACL2 HADH HADHA HADHB HADHBP1 HAGH HAGHL HAGLR HAL HAMP HAND1 HAND2 HAND2-AS1 HAO1 HAO2
HAO2-IT1 HAP1 HAPLN1 HAPLN2 HAPLN3 HAPLN4 HAPSTR1 HAPSTR2 HAR1B HARBI1 HARS1 HARS2 HAS1 HAS2 HAS2-AS1 HAS3 HASPIN HAT1 HAUS1 HAUS2 HAUS3 HAUS4 HAUS5 HAUS5-DT HAUS6
HAUS6P1 HAUS7 HAUS8 HAVCR1 HAVCR2 HAX1 HBA1 HBAP1 HBD HBEGF HBM HBP1 HBQ1 HBS1L HBZ HCAR1 HCAR2 HCAR3 HCCAT5 HCCS HCCS-DT HCFC1 HCFC1-AS1 HCFC1R1 HCFC2
HCG15 HCG18 HCG20 HCG22 HCG25 HCG27 HCG4P8 HCG9 HCK HCLS1 HCN1 HCN2 HCN3 HCN4 HCP5 HCRT HCRTR1 HCRTR2 HCST HDAC1 HDAC10 HDAC11 HDAC11-AS1 HDAC1P2 HDAC2
HDAC3 HDAC4 HDAC4-AS1 HDAC5 HDAC6 HDAC7 HDAC8 HDAC9 HDC HDDC2 HDDC3 HDGF HDGFL1 HDGFL2 HDGFL3 HDHD2 HDHD3 HDHD5 HDHD5-AS1 HDIP1 HDLBP HDX HEATR1 HEATR3 HEATR4
HEATR5A HEATR5A-DT HEATR5B HEATR6 HEBP1 HEBP2 HECA HECTD1 HECTD2 HECTD3 HECTD4 HECW1 HECW1-IT1 HECW2 HECW2-AS1 HEG1 HEIH HELB HELLS HELQ HELT HELZ HELZ2 HEMGN HEMK1
HEMK2 HENMT1 HEPACAM HEPACAM2 HEPH HEPHL1 HERC1 HERC2 HERC2P2 HERC3 HERC4 HERC5 HERC6 HERPUD1 HERPUD2 HERPUD2-AS1 HES1 HES2 HES3 HES4 HES5 HES6 HES7 HESX1 HEXA
